Organism: Rattus norvegicus
Source: miEAA, GO Annotations indirect mature

microRNAs (3):
rno-miR-29a-3p, rno-miR-29c-3p, rno-miR-29b-3p

microRNA set: cellular response to sterol (GO:0036315)
